Set: FGFR1c Ligand Binding And Activation R-HSA-190373
Species: Homo sapiens
Database: Enrichr library Reactome 2022
Set type: genes taking part in a curated pathway
Resource: https://reactome.org/download-data

Genes (12):
FGF5, FGF9, FGF23, FGF6, FGF4, FGFR1, FGF8, ANOS1, FGF17, FGF20, FGF13, FGF1
